Organism: Homo sapiens
Source: Harmonizome dataset COMPARTMENTS Text-mining Protein Localization Evidence Scores
Set type: cellular component
Association: protein-cellular component associations from automated text-mining of biomedical literature
Measurement: association by text-mining

Genes (665):
TOMM40, SAMM50, VDAC1, TOMM20, BAX, HK1, CLEC3A, CLEC2B, CLEC10A, VDAC2, CD79A, LYZ, LTF, TSPO, HSPD1, MAOB, LOXL1, MFN2, TLR4, MAOA, BCL2L1, CYB5A, ANXA4, TIMM23, VDAC3,
TF, TLR2, MFN1, GALE, ADSL, CISD1, STAR, GPR162, TOMM7, COPB1, OPRD1, LY96, BPI, PDCD7, TOMM5, DNM1L, SUMF2, SYNJ2BP, CD248, LPO, MAVS, BCL2, HK2, DIABLO, CD4,
DHRS2, HMGA2, REEP5, DNAH8, ALPP, ALPL, ALPG, CAMP, IMMT, ALB, AIFM1, KMO, CYB5B, MGAM, TNF, GK, PPIF, TIMM10, TIMM9, GDAP1, ANXA6, PLA2G1B, PHB2, HTRA2, TIMM22,
TIMM17A, ENDOG, CHCHD4, LBP, TIMM50, MFF, OPA1, CASP3, TOB1, FTL, CDIPT, CD86, PLG, HSPA4, ANXA5, BCL2L11, FN1, CEACAM1, SUN1, MDH2, TPSB2, FTH1, DECR1, STRADB, CPT1A,
CASP8, MYD88, DHFR, ANXA2, MDH1, PLSCR3, HSP90AA1, CASP9, HPR, HP, CS, HPX, REV1, TOMM22, HTRA1, STX2, PLBD2, DBI, HCCS, CHCHD3, SOD2, TIMM44, PKM, SYNE1, OPRK1,
CD80, TIMM13, MARCHF5, PKLR, RIGI, CXCL8, ZNF79, APAF1, IL6, CAT, PPP1R14A, ARPP21, RHOT1, PISD, NME4, NOD1, LBR, MGST1, MTARC1, GFER, DNM1, YME1L1, TIMM8A, SUOX, TLR1,
TXN, TFRC, CYB5R3, IL1B, MTX1, ST8SIA2, CTSC, CPT2, MTCH2, GPAM, DNAJC11, OSTC, IGHV3-30, SYNE3, CKMT1B, TRPV1, LRP5, CTRL, NME3, MTX2, CELSR3, TP53, NOD2, BNIP3, NANP,
GAPDH, TOMM34, MRAP, COX5A, NAALADL1, MOCOS, ESCO2, IRF3, VIM, ELK3, RGR, PRKN, GSTM2, NDUFAB1, POMP, ABCG4, ELP2, GHITM, OVGP1, ACBD3, GLB1, CHCHD5, TMEM214, ICAM1, MB,
SELE, YDJC, USP30, EQTN, INS, CISD2, CSN1S1, FRY, ABCB6, CEACAM3, WAC, DENND2B, ATAD3A, AKAP1, RNF123, ALLC, NME2, GIMAP5, PINK1, TAFAZZIN, C3, TOMM70, ST13, SELENBP1, GSTA3,
GSTA2, GSTA4, PRTG, FIS1, GPAT2, GSTA1, DEFB4A, HAS1, ZNF77, CHKB, POMC, MTCH1, CDSN, CPT1C, CSHL1, RNASE7, CD40, CKMT1A, PLS1, ABO, ABHD14A, MIOS, PARL, OTC, MGAT4C,
TRIM14, MTARC2, LPP, CD83, KRAS, SNRPA, SERPINB6, RUSC2, PSAT1, NT5E, QTRT2, UGDH, BID, TLR6, IL2, WNK1, TPSAB1, HRC, SIK1, SIAH3, OIP5, GOT2, PPID, TRAF6, CEACAM4,
MICA, FDX1, DYNLT4, SERPINB8, GNAS, ANKS3, ACP3, TLR9, ERI1, SEBOX, EMD, TOMM40L, ACR, HDAC11, MICOS10, NLRX1, FKBP2, OAT, CD300LF, LAP3, RHBDL1, APP, MLXIP, SCP2, CST11,
GMDS, SH3BP5, AJAP1, RABGGTB, CKAP2, COA7, CUTC, UBP1, CBR4, SHKBP1, RNF5, LEAP2, RNASEH2A, AKT1, TST, PRF1, KRT79, DLD, ASB14, CTSG, MFGE8, COPZ1, DEFB106B, CENPV, HSD3B1,
MAPKAP1, DYNLRB1, CKMT2, KLHL21, POR, FKBP8, CKM, MRPL47, TRAIP, PPP2R5E, GLRX2, PSD3, SLC7A5P2, ASB1, KCNQ2, CSF2, PCTP, HSPA8, TEX2, PLS3, THBS3, ENO1, B4GALNT2, RNF185, ASS1,
CLPP, DNM2, ARMCX3, DPEP1, CHCHD6, PLA2G4D, CD276, CD40LG, BRI3BP, GPX1, C1QTNF6, XIAP, FASLG, LDHAL6A, LDHA, ITPR3, ANKS6, SPARC, JUN, GPX5, SMCP, ROM1, STX1A, RNASE3, CDS2,
CXCL10, YJU2B, SECTM1, GPX4, CCL2, STARD4, SUGP1, LHFPL5, CKB, TP53BP2, SH3GLB1, DNAJC19, NADK, CLPX, SPG7, LTC4S, IDH2, CHCHD7, PDE6G, LATS1, PARK7, KRT24, PIGY, PGAM5, F3,
NEU4, MAPK8, SLC25A20, PLTP, WASL, SFXN1, ATN1, BAG4, CASP2, CPN1, IRF6, DENR, ITGAM, SRC, AMPD2, SCARF1, PRUNE2, CHPT1, ACKR1, PPIA, SELPLG, IL21R, BRI3, DEFB1, ELANE,
SARS1, PTGDR, IL10, IL31RA, SERPINF2, CORO2A, PRODH, PIN1, PPARGC1B, GDPD4, LEMD3, CD19, CD209, AFP, OMA1, ASIC5, GDAP1L1, F2, SAMD11, SERPINH1, RHO, SERPINA4, BTN1A1, PPIG, ST18,
HOXC9, GYPE, NONO, PITPNA, CYP2B6, MUL1, APOE, CIRSR, HVCN1, PDZD11, FXYD1, PNMA2, IL4, MPIG6B, SLC7A14, KYAT1, LRBA, P4HB, IRS4, FBLIM1, RAB6B, ARL2, CEACAM7, RNF135, ADAD1,
IGKV1-17, G6PD, PDZD8, STARD7, CRP, SLC25A1, GZMK, CTPS1, COX4I1, A4GALT, NMT1, HAO1, HAO2, RIPK4, ALOX5, MAN2A2, DNAJB14, TMEM109, SCYL2, GGA2, UGT2B28, TXNDC12, DNAJB12, LMNA, UPF3B,
PUS3, TYRO3, PLA2G4C, HEPACAM, ALOX5AP, TM7SF2, YBX2, HUWE1, BAD, TRAK1, VPS39, FUNDC1, FAM162A, BCL2A1, SCCPDH, FGD4, QTRT1, GALNT2, ITPR1, SNRNP40, PFN4, IGF2BP3, ASPG, LRPPRC, MGARP,
VCP, PFN2, ERVW-1, DMPK, GATB, PFN1, CYP11B2, BAK1, PPP2R2B, ATP5PO, ESYT2, HTR6, PLEKHA1, STARD6, GRK4, NGF, BRWD1, ATP6V1D, CYB5R2, MX2, ILF2, ACOT12, ATCAY, GZMB, CAPNS1,
RMDN3, CYP2E1, CYB5R1, PPIC, HSPA1L, NGFR, AK2, WSB1, SEPTIN4, GCK, LRRK2, SLC25A4, RNF43, SLC25A17, SACK1H, FOSL2, TRAPPC2, BECN1, STARD3, HSPA9, PI4K2A, B3GAT2, NUP107, SLCO2A1, PITPNB,
CBLIF, PLA2G5, NUP35, ANXA11, RAF1, COTL1, PLA2G4A, MAN2A1, SIL1, DHCR7, TOR1A, SLC37A4, DBNL, SLC35A2, UGT2B7, KIF5B, RPN2, RTN4, NUP155, RPS6KB2, TACSTD2, AHCTF1, ANXA7, UBE2G1, NUP93,
RTN1, FHOD1, EIF4A3, SULT2B1, PYGB, PYGL, PYGM, BLNK, SEC62, HMOX2, PDPN, CAMK2A, RAB3B, NUP133, RAP1GAP, ASPSCR1, LTB4R, SNCB, MKNK1, SNCG, UBE2G2, GGA1, KLRC3, XPNPEP1, UPF1,
RHOQ, USE1, PLCG1, MACF1, THRSP, SCAP, DST, G6PC1, RRM2, UGT1A3, UGT1A6, ARHGEF7, OSBP, HAND1, UGT1A7, UGT1A10, UGT1A4, HSPB1, UGT1A5, UGT1A8, YKT6, CD2, UGT1A9, RPH3A, PARP1,
PIGL, WARS1, MVP, CCR3, STX3, DNAJA2, BPIFA1, NUAK2, RALBP1, MRPS12, SYNJ2, LIAS, KPTN, TNFSF10, ABCB8

Gene set: outer membrane
The external membrane of Gram-negative bacteria or certain organelles such as mitochondria and chloroplasts; freely permeable to most ions and metabolites. (Gene Ontology, GO_0019867)
